PMC5547743 F7
Homo sapiens, Enrichr library PFOCR Pathways 2023

Study: PMC5547743
Set type: genes read from a pathway figure of a published paper
Resource: https://pfocr.wikipathways.org/

Genes (9):
- ALK (ALK receptor tyrosine kinase)
- BMP6 (bone morphogenetic protein 6)
- BMP7 (bone morphogenetic protein 7)
- CD81 (CD81 molecule)
- EGFR (epidermal growth factor receptor)
- LDLR (low density lipoprotein receptor)
- SMAD6 (SMAD family member 6)
- SMAD7 (SMAD family member 7)
- VLDLR (very low density lipoprotein receptor)
